# epoxomicin

Organism: Homo sapiens
Source: Harmonizome dataset GeneRIF Biological Term Annotations
Set type: biological term
Association: gene-biological term associations from literature-supported statements describing functions of genes
Measurement: association by literature curation

A tripeptide consisting of an Ile-Ile-Thr-NH2 sequence N-substituted on the threonamide amidic nitrogen with a (2S)-4-methyl-1-[(2R)-2-methyloxiran-2-yl]-1-oxopentan-2-yl group and with acetyl and methyl groups on the nitrogen of the isoleucine residue distal to the threonamide; a naturally occurring selective proteasome inhibitor with anti-inflammatory activity. (Chemical Entities of Biological Interest Ontology, CHEBI_42265)

Genes (2):
APP, SNAP25
